# embryonic/larval ganglionic tracheal branch 1

Organism: Drosophila melanogaster
Source: FlyBase phenotype annotations (phenotypic class, or the anatomical structure affected)

Any embryonic/larval ganglionic tracheal branch (FBbt:00000325) that is part of some tracheal metamere 1 (FBbt:00005026).

Genes whose perturbation gives this phenotype (3):
- ru (roughoid): ru<PLLb> (embryonic stage) PMID:15229181
- tkv (thickveins): tkv<8> (embryonic stage) PMID:7720555
- unpg (unplugged): unpg<r1> PMID:8582298; unpg<r37> PMID:8582298; unpg<r225> PMID:8582298

Identifier: FBbt:00000327
Synonyms: GB1
Parent terms: is a embryonic/larval ganglionic tracheal branch; is a larval tracheal branch of Tr1
